Gene set: RESPONSE TO TNF INHIBITOR IN RHEUMATOID ARTHRITIS (CHANGE IN TENDER 28-JOINT COUNT)
Species: Homo sapiens
Database: Enrichr library GWAS Catalog 2025
Set type: genes mapped to variants associated with a trait
Resource: https://www.ebi.ac.uk/gwas

Genes (9):
MRPL36, NAV2, ADGRL4, SPON1, ZNF718, ZNF595, DOCK1, FAR1, GABBR2
